thymidine catabolic process (GO:0006214)
Homo sapiens, miEAA, GO Annotations indirect mature

microRNAs (5):
- hsa-miR-124-3p
- hsa-miR-27a-3p
- hsa-miR-27b-3p
- hsa-miR-302b-3p
- hsa-miR-494-5p
